Palatal anomalies-widely spaced teeth-facial dysmorphism-developmental delay syndrome
Homo sapiens, Orphanet rare diseases and associated genes

Palatal anomalies-widely spaced teeth-facial dysmorphism-developmental delay syndrome is a rare, genetic multiple congenital anomalies/dysmorphic syndrome characterized by global developmental delay, axial hypotonia, palate abnormalities (including cleft palate and/or high and narrow palate), dysmorphic facial features (including prominent forehead, hypertelorism, downslanting palpebral fissures, wide nasal bridge, thin lips and widely spaced teeth), and short stature. Additional manifestations may include digital anomalies (such as brachydactyly, clinodactyly, and hypoplastic toenails), a single palmar crease, lower limb hypertonia, joint hypermobility, as well as ocular and urogenital anomalies.

Identifier: ORPHA:477993
Parent terms: is a Orofacial clefting syndrome; is a Multiple congenital anomalies/dysmorphic syndrome-intellectual disability; is a Genetic multiple congenital anomalies/dysmorphic syndrome-intellectual disability; is a Genetic malformation syndrome with odontal and/or periodontal component

Associated genes (1):
- KDM1A (lysine demethylase 1A): disease-causing germline mutation(s), PMID:24838796 PMID:26656649
